Organism: Mus musculus
Source: MSigDB 2026.2.Mm, GO biological process

Members (8):
Adcy5, Drd2, Drd3, Drd4, Flna, Gnai1, Gnao1, Prmt5

Gene set: GOBP_ADENYLATE_CYCLASE_INHIBITING_DOPAMINE_RECEPTOR_SIGNALING_PATHWAY
adenylate cyclase-inhibiting dopamine receptor signaling pathway
Exact source: GO:0007195
